APC:Cdc20 Mediated Degradation Of Cell Cycle Proteins Before Cycle Checkpoint Satisfied R-HSA-179419
Homo sapiens, Enrichr library Reactome 2022

Set type: genes taking part in a curated pathway
Resource: https://reactome.org/download-data

Genes (73):
- PSMA1 (proteasome 20S subunit alpha 1)
- UBE2D1 (ubiquitin conjugating enzyme E2 D1)
- PSMB7 (proteasome 20S subunit beta 7)
- CDC27 (cell division cycle 27)
- ANAPC7 (anaphase promoting complex subunit 7)
- PSMB4 (proteasome 20S subunit beta 4)
- PSMA7 (proteasome 20S subunit alpha 7)
- BUB1B (BUB1 mitotic checkpoint serine/threonine kinase B)
- PSMC3 (proteasome 26S subunit, ATPase 3)
- PSMD14 (proteasome 26S subunit, non-ATPase 14)
- ANAPC2 (anaphase promoting complex subunit 2)
- PSMB10 (proteasome 20S subunit beta 10)
- UBB (ubiquitin B)
- PSME4 (proteasome activator subunit 4)
- PSMB5 (proteasome 20S subunit beta 5)
- ANAPC10 (anaphase promoting complex subunit 10)
- PSMD5 (proteasome 26S subunit, non-ATPase 5)
- PSMA4 (proteasome 20S subunit alpha 4)
- UBA52 (ubiquitin A-52 residue ribosomal protein fusion product 1)
- CDC16 (cell division cycle 16)
- PSMB2 (proteasome 20S subunit beta 2)
- PSMD9 (proteasome 26S subunit, non-ATPase 9)
- PSMF1 (proteasome inhibitor subunit 1)
- PSMB6 (proteasome 20S subunit beta 6)
- PSMD8 (proteasome 26S subunit, non-ATPase 8)
- PSMB8 (proteasome 20S subunit beta 8)
- PSMD2 (proteasome 26S subunit ubiquitin receptor, non-ATPase 2)
- PSMD13 (proteasome 26S subunit, non-ATPase 13)
- PSMB3 (proteasome 20S subunit beta 3)
- ANAPC5 (anaphase promoting complex subunit 5)
- ANAPC4 (anaphase promoting complex subunit 4)
- ANAPC16 (anaphase promoting complex subunit 16)
- ANAPC15 (anaphase promoting complex subunit 15)
- UBC (ubiquitin C)
- CDK1 (cyclin dependent kinase 1)
- PSME1 (proteasome activator subunit 1)
- PSMD7 (proteasome 26S subunit, non-ATPase 7)
- UBE2S (ubiquitin conjugating enzyme E2 S)
- PSMD6 (proteasome 26S subunit, non-ATPase 6)
- PSMB11 (proteasome subunit beta 11)
- PSME3 (proteasome activator subunit 3)
- PSMC6 (proteasome 26S subunit, ATPase 6)
- BUB3 (BUB3 mitotic checkpoint protein)
- SEM1 (SEM1 26S proteasome subunit)
- PSMA5 (proteasome 20S subunit alpha 5)
- RPS27A (ribosomal protein S27a)
- PSMA3 (proteasome 20S subunit alpha 3)
- CCNA2 (cyclin A2)
- CCNA1 (cyclin A1)
- PSMD12 (proteasome 26S subunit, non-ATPase 12)
- NEK2 (NIMA related kinase 2)
- ANAPC1 (anaphase promoting complex subunit 1)
- UBE2C (ubiquitin conjugating enzyme E2 C)
- CDC20 (cell division cycle 20)
- PSMA8 (proteasome 20S subunit alpha 8)
- PSMA6 (proteasome 20S subunit alpha 6)
- CDC26 (cell division cycle 26)
- PSMA2 (proteasome 20S subunit alpha 2)
- PSMC5 (proteasome 26S subunit, ATPase 5)
- PSMD10 (proteasome 26S subunit, non-ATPase 10)
- UBE2E1 (ubiquitin conjugating enzyme E2 E1)
- PSMC2 (proteasome 26S subunit, ATPase 2)
- ANAPC11 (anaphase promoting complex subunit 11)
- PSMC4 (proteasome 26S subunit, ATPase 4)
- MAD2L1 (mitotic arrest deficient 2 like 1)
- PSMB1 (proteasome 20S subunit beta 1)
- PSMB9 (proteasome 20S subunit beta 9)
- PSME2 (proteasome activator subunit 2)
- PSMD3 (proteasome 26S subunit, non-ATPase 3)
- CDC23 (cell division cycle 23)
- PSMC1 (proteasome 26S subunit, ATPase 1)
- PSMD4 (proteasome 26S subunit ubiquitin receptor, non-ATPase 4)
- PSMD11 (proteasome 26S subunit, non-ATPase 11)
